Organism: Caenorhabditis elegans
Source: WormEnrichr library Coexpression Predicted GO Biological Process 2018
Set type: genes predicted for the term from their co-expression with genes already linked to it

Genes (200):
W09C5.1, C25G4.2, nst-1, atl-1, rpl-15, mes-3, nol-53, nol-14, drh-3, oxy-4, lars-1, lars-2, timm-23, trr-1, cox-10, ddl-3, K12H4.3, ubh-4, gldi-1, elpc-1, msh-5, gcn-1, gro-1, T23D8.3, rod-1,
C16A3.6, tag-151, nog-1, znfx-1, rrp-1, mrpl-47, acl-11, K05C4.5, ZK1127.4, fbf-2, aspm-1, rps-19, nsun-2, smg-3, Y92H12BL.1, Y45F10D.7, mtk-1, F46F11.1, atgp-2, F52C6.3, pus-1, exos-9, parn-1, mppb-1, rde-1,
nud-1, vars-1, phka-1, pars-1, apc-1, coq-2, rtel-1, htp-3, Y48B6A.13, qars-1, K10C3.5, smg-8, teg-4, C43E11.9, clk-2, ciao-1, rpc-25, rpl-14, ubr-1, rad-50, F52C12.6, dnc-1, rbd-1, msh-6, gfm-1,
rrsr-1, ZK1127.5, cox-15, K02F3.12, mrpl-39, mtm-1, cps-6, mrpl-13, nsun-1, R05D3.12, Y41C4A.9, mtcu-2, mut-7, gmps-1, rrf-3, tufm-2, fln-1, puf-12, nol-16, scc-3, polq-1, mrps-18B, hpo-29, lias-1, mlst-8,
adss-1, ego-1, fzo-1, Y48C3A.20, mac-1, abce-1, met-2, Y54E10A.11, figl-1, aatf-1, elpc-4, znf-593, lpd-6, mrps-15, iars-2, riok-2, hmgs-1, cars-1, nsun-5, gop-1, fars-3, mppa-1, eat-3, mrps-11, alkb-8,
mrps-9, prde-1, elpc-3, sart-3, nrde-1, npp-6, mtr-4, lpd-7, znf-622, rha-2, byn-1, toe-1, daf-31, dis-3, nobh-1, gtf-2H4, ears-1, pro-1, C17G10.1, mrps-12, wrn-1, aars-1, rpl-35, F52C12.2, thoc-2,
dcr-1, him-1, nol-10, Y53G8AR.8, nath-10, prdx-6, iars-1, mrpl-24, gcn-2, mars-1, abcf-3, nol-6, smgl-1, mut-14, let-363, nrde-2, Y61A9LA.10, ddb-1, bmk-1, rsl-24D1, F46B6.6, cpsf-1, nol-9, exos-7, ocrl-1,
cua-1, rpom-1, mog-7, atad-3, parg-1, nubp-1, B0024.11, jmjd-1.2, catp-6, rps-3, F55F8.3, mrpl-2, mtrf-1L, E02H1.1, dhc-1, smg-1, smc-4, bop-1, T22D1.3, Y52B11A.10, eif-3.B, egl-45, pro-2, Y53C12B.1, dkc-1

Set: maturation of SSU-rRNA (GO:0030490)
